Set: DoTc2 4510
Species: Homo sapiens
Database: Enrichr library DepMap CRISPR GeneDependency CellLines 2023
Set type: genes whose CRISPR knockout reduces the fitness of a cancer cell line
Resource: https://depmap.org/

Genes (346):
ACOX1, ACSL3, ADRM1, AK2, ALX3, ANKRD11, ANKRD52, ANKRD65, ARHGAP11A, ARPC2, ASCC3, ASH2L, ATIC, ATP5MG, ATP5PF, ATXN10, BET1, BRAT1, BRD1, BRD2, C18ORF21, C1orf122, C9orf78, CAB39, CARM1,
CCDC12, CCDC144A, CCDC22, CCDC93, CCNC, CDC42SE1, CEP350, CEPT1, CHTF8, CIP2A, CKS2, CLEC18A, CLEC18B, CMC1, CNN2, COA5, COG4, COG6, COG7, COMMD3, COX4I1, COX5B, COX6B1, COX6C, CSH2,
CTDNEP1, CTNNA1, CWC25, CXXC1, CYB5B, CYC1, CYFIP1, DDA1, DEFB129, DERL1, DHX30, DHX40, DICER1, DLD, DLST, DMRTB1, DNAJB6, DNAJC19, DPY19L2, DPY30, DRAP1, DROSHA, DUXA, EFR3A, EGFR,
EHMT2, EIF5AL1, EIF5B, EIPR1, ELAVL1, EP300, ERBB2, ERBB3, EXOC4, FADD, FAF2, FAM168A, FAM25A, FBLIM1, FIS1, FOSL2, FPGS, GADD45GIP1, GART, GGTLC1, GJA3, GLMN, GOLGA6D, GOLGA8N, GOLGA8R,
GON4L, H2AC25, H2AC7, H2BC26, H3-4, H3C11, HAP1, HNRNPA1, HNRNPA1L2, HSPA13, HTT, HUS1, IDH3A, IGLON5, IKBKG, IMPDH2, INHBE, INS, INTS13, INTS14, ISCA1, ITM2B, JTB, JUNB, KAT2A,
KAT7, KCNJ9, KLF5, KRTAP4-9, KRTAP5-3, KRTAP9-6, LARP4, LCE1B, LENG1, LGALS9, LIAS, LIG1, LRRC37A3, MAEA, MALL, MAP3K7, MATN1, MBTD1, MBTPS2, MCTS1, MED10, MED19, MED24, MED7, METTL17,
MIMS1, MINDY2, MRPL11, MRPL12, MRPL19, MRPL22, MRPL24, MRPL28, MRPL46, MRPL47, MRPL48, MRPL54, MRPL58, MRPL9, MRPS15, MRPS17, MRPS18B, MRPS25, MRPS27, MRPS28, MRPS31, MRPS35, MRPS7, MSL1, MT2A,
MTFMT, MTHFD1, MTIF2, MYBL2, NAA35, NAA38, NACA2, NAMPT, NASP, NDE1, NDUFA1, NDUFA13, NDUFA2, NDUFA6, NDUFA8, NDUFAF3, NDUFB8, NDUFS1, NDUFS2, NFATC2IP, NFIA, NIPBL, NSMCE1, NSMCE2, NSRP1,
NUP188, NUP58, OR1E2, OR4K1, OR7G2, PC, PCNX3, PDCL, PDCL3, PDPR, PFAS, PIGH, PIK3CA, PITRM1, PKN2, PLAT, PLCB3, PNISR, POLQ, POLR1G, POLR2M, POM121, PPARGC1B, PRAMEF18, PRCC,
PRDM10, PRPF39, PRRC2A, PSG2, PSMG1, PTBP1, PTMS, RAB10, RAB1A, RAB6A, RAB7A, RBM12, RBM15, RBM18, RBM33, RCC1L, RELA, REV1, REV3L, RGP1, RGPD4, RHNO1, RHOF, RND1, RNF123,
RNF31, RNF40, RNH1, RRP36, RSPH9, RUNX2, SAP130, SCAF1, SCG5, SCYL1, SDHA, SDHAF2, SDHB, SETD1B, SETD2, SHC1, SIGLEC11, SLC25A5, SLC33A1, SLC4A7, SLIRP, SMARCD1, SMIM3, SMS, SNRNP48,
SPAG5, SPCS1, SREBF1, SRSF9, SSBP1, STAMBP, STARD7, STX4, STXBP3, SUPT20H, SVBP, TACC3, TADA1, TADA2B, TAF11, TAF13, TAF3, TAF5L, TAF6L, TBX3, TCERG1, TCF7, TEFM, TEKT4, TENT4B,
TIMM8A, TMEM41B, TMX2, TNPO1, TP63, TPRKB, TRAF2, TRAF6, TRIM43, TRIM46, TRMT10C, TSC22D2, TSEN34, TSPYL5, TUBB4B, TUFM, UBE2H, UBE2V1, UBE3A, UNC50, UQCRB, UQCRQ, UTP14A, VMA21, VPS29,
VPS35L, VPS36, VPS4A, VPS52, VPS53, VPS54, WDR26, WDR73, XAGE3, XRCC1, YEATS2, YTHDF2, ZC3H13, ZER1, ZFC3H1, ZFP36L1, ZNF273, ZNF468, ZNF593, ZNF91, ZRANB2
